GO term: developmental growth involved in morphogenesis
Species: Gallus gallus
Database: Gene Ontology annotations
Description: The increase in size or mass of an anatomical structure that contributes to the structure attaining its shape.
Identifier: GO:0060560
Synonyms: differential growth
Parent terms: is a developmental growth; part of anatomical structure morphogenesis
Child terms with annotated genes: growth involved in heart morphogenesis (2); axis elongation (4); growth plate cartilage chondrocyte growth (4); unidimensional cell growth (2); nephric duct elongation (1); collateral sprouting (4); ureteric bud elongation (2); ureteric bud invasion (1); neuron projection extension (31)
Aspect: biological process
Evidence codes: IEA electronic annotation

Genes annotated directly (1):
- SLIT2 (slit guidance ligand 2): involved in, IEA

Further genes annotated to more specific terms (46):
- A0A8V0Z6U3
- A0A8V0ZYL9
- ALCAM (activated leukocyte cell adhesion molecule)
- BIN3 (bridging integrator 3)
- BSG (basigin)
- C9orf72 (C9orf72-SMCR8 complex subunit homolog)
- COBL (cordon-bleu WH2 repeat protein)
- CPNE1 (copine 1)
- CTDSPL2 (CTD small phosphatase like 2)
- CTNNB1 (catenin beta 1)
- CYFIP1 (cytoplasmic FMR1 interacting protein 1)
- CYFIP2 (cytoplasmic FMR1 interacting protein 2)
- DCLK1 (doublecortin like kinase 1)
- EDN2 (endothelin 2)
- EDN3 (endothelin 3)
- EFNA5 (ephrin A5)
- FGF1 (fibroblast growth factor 1)
- FLRT1 (fibronectin leucine rich transmembrane protein 1)
- FLRT3 (fibronectin leucine rich transmembrane protein 3)
- FN1 (fibronectin 1)
- IMPACT (impact RWD domain protein)
- KIF26B (kinesin family member 26B)
- LHX1 (LIM homeobox 1)
- LLPH (LLP homolog, long-term synaptic facilitation factor)
- MYO10L (myosin-X-like)
- NKD1 (naked cuticle homolog 1)
- NOTCH1 (notch 1)
- NPR2 (natriuretic peptide receptor 2)
- NRN1 (neuritin 1)
- NRN1L (neuritin 1 like)
- NRP2 (neuropilin 2)
- NTRK2 (neurotrophic receptor tyrosine kinase 2)
- PRICKLE1 (prickle planar cell polarity protein 1)
- S100B (S100 calcium binding protein B)
- S1PR1 (sphingosine-1-phosphate receptor 1)
- SEMA5A (semaphorin 5A)
- SEMA5B (semaphorin 5B)
- SHH (sonic hedgehog)
- SLIT1 (slit guidance ligand 1)
- SLIT3 (slit guidance ligand 3)
- SOX9 (SRY-box 9)
- SSNA1L (SS nuclear autoantigen 1 like)
- TNN (tenascin N)
- TP53TG5 (TP53 target 5)
- ULK1 (unc-51 like autophagy activating kinase 1)
- ULK2 (unc-51 like autophagy activating kinase 2)
